# GOBP_NEGATIVE_REGULATION_OF_DEFENSE_RESPONSE_TO_VIRUS

Organism: Homo sapiens
Source: MSigDB 2026.2.Hs, GO biological process

negative regulation of defense response to virus

Members (16):
ILRUN, PCBP2, C1QBP, IRGM, ATG12, MUL1, PPM1B, RNF26, ITCH, TARBP2, ATG5, MICB, NT5C2, FOXP3, MIR26B, IFT54

Exact source: GO:0050687
